Organism: Homo sapiens
Source: Probes & Drugs

Targets (6):
- HPGD (15-hydroxyprostaglandin dehydrogenase): biochemical pActivity 5.05
- AMPC: biochemical pActivity 4.6
- F2 (coagulation factor II, thrombin): biochemical pActivity 6.88
- RORC (RAR related orphan receptor C): biochemical pActivity 4.7
- MAPT (microtubule associated protein tau): biochemical pActivity 4.4
- FTL (ferritin light chain): biochemical pActivity 4.55

Compound: PD228724
